Organism: Danio rerio
Source: FishEnrichr library Phenotype GeneRIF
Set type: genes linked to the term through PubMed papers that mention both

Genes (20):
- igf1rb (insulin like growth factor 1b receptor)
- phox2bb (paired like homeobox 2Bb)
- vsx2 (visual system homeobox 2)
- kmt2a (lysine methyltransferase 2A)
- gnrh3 (gonadotropin-releasing hormone 3)
- neurog1 (neurogenin 1)
- her8a (hairy-related 8a)
- dre-mir-26b (microRNA 26b)
- ppardb (peroxisome proliferator-activated receptor delta b)
- sox10 (SRY-box transcription factor 10)
- ctdsp2 (CTD small phosphatase 2)
- rgs2 (regulator of G protein signaling 2)
- mtf1 (metal-regulatory transcription factor 1)
- dmrta2 (DMRT like family A2)
- hes3 (hes family bHLH transcription factor 3)
- kremen1 (kringle containing transmembrane protein 1)
- id1 (inhibitor of DNA binding 1, HLH protein)
- hes1 (hes family bHLH transcription factor 1)
- smad2 (SMAD family member 2)
- smad3a (SMAD family member 3a)

Set: negative regulation of neurogenesis
